Set: GPX1
Species: Homo sapiens
Database: Harmonizome dataset Pathway Commons Protein-Protein Interactions
Description: glutathione peroxidase 1. This gene encodes a member of the glutathione peroxidase family. Glutathione peroxidase functions in the detoxification of hydrogen peroxide, and is one of the most important antioxidant enzymes in humans. This protein is one of only a few proteins known in higher vertebrates to contain selenocysteine, which occurs at the active site of glutathione peroxidase and is coded by UGA, that normally functions as a translation termination codon. In addition, this protein is characterized in a polyalanine sequence polymorphism in the N-terminal region, which includes three alleles with five, six or seven alanine (ALA) repeats in this sequence. The allele with five ALA repeats is significantly associated with breast cancer risk. Two alternatively spliced transcript variants encoding distinct isoforms have been found for this gene. [provided by RefSeq, Jul 2008] (NCBI Entrez Gene Database, 2876)
Link: http://www.ncbi.nlm.nih.gov/gene/2876
Set type: interacting protein
Association: protein-protein associations from low-throughput or high-throughput protein-protein interaction data
Measurement: association by data aggregation

Genes (9):
ABL1, ABL2, EXOSC2, FAM9B, HNF4A, KARS1, MAPK6, SELENBP1, TXN
